GO term: multi-ciliated epithelial cell differentiation
Species: Macaca mulatta
Database: Gene Ontology annotations
Description: The process in which a relatively unspecialized cell acquires the specialized features of a multi-ciliated epithelial cell.
Identifier: GO:1903251
Parent terms: is a columnar/cuboidal epithelial cell differentiation
Child terms with annotated genes: lung ciliated cell differentiation (1); de novo centriole assembly involved in multi-ciliated epithelial cell differentiation (4)
Aspect: biological process
Evidence codes: IEA electronic annotation

Genes annotated directly (1):
- DEUP1 (deuterosome assembly protein 1): involved in, IEA

Further genes annotated to more specific terms (4):
- CEP152 (centrosomal protein 152)
- PLK4 (polo like kinase 4)
- NFIB (nuclear factor I B)
- CEP63 (centrosomal protein 63)
